Organism: Homo sapiens
Source: Enrichr library Rare Diseases AutoRIF Gene Lists
Set type: genes associated with a disease
Resource: https://amp.pharm.mssm.edu/geneshot/

Genes (12):
- DOK7 (docking protein 7)
- MEGF10 (multiple EGF like domains 10)
- MMD (monocyte to macrophage differentiation associated)
- MTM1 (myotubularin 1)
- MYH7 (myosin heavy chain 7)
- RET (ret proto-oncogene)
- RYR1 (ryanodine receptor 1)
- RYR2 (ryanodine receptor 2)
- RYR3 (ryanodine receptor 3)
- SELENON (selenoprotein N)
- STAM (signal transducing adaptor molecule)
- TTN (titin)

Gene list: Multicore disease
